Organism: Homo sapiens
Source: Enrichr library OMIM Expanded
Set type: genes associated with a disease
Resource: http://www.omim.org/downloads

Genes (86):
- CTNNB1 (catenin beta 1)
- HNF1A (HNF1 homeobox A)
- CREBBP (CREB binding lysine acetyltransferase)
- IGF1R (insulin like growth factor 1 receptor)
- AHR (aryl hydrocarbon receptor)
- TSHR (thyroid stimulating hormone receptor)
- VIPR1 (vasoactive intestinal peptide receptor 1)
- PTK2 (protein tyrosine kinase 2)
- GNAQ (G protein subunit alpha q)
- GNAS (GNAS complex locus)
- DRD1 (dopamine receptor D1)
- EP300 (EP300 lysine acetyltransferase)
- PRKACA (protein kinase cAMP-activated catalytic subunit alpha)
- HDAC2 (histone deacetylase 2)
- AXIN2 (axin 2)
- NFKB1 (nuclear factor kappa B subunit 1)
- SMAD1 (SMAD family member 1)
- ARNT (aryl hydrocarbon receptor nuclear translocator)
- MEN1 (menin 1)
- LHCGR (luteinizing hormone/choriogonadotropin receptor)
- AKAP13 (A-kinase anchoring protein 13)
- ADCY1 (adenylate cyclase 1)
- CAV1 (caveolin 1)
- CDX2 (caudal type homeobox 2)
- NCOR2 (nuclear receptor corepressor 2)
- DRD2 (dopamine receptor D2)
- PPARA (peroxisome proliferator activated receptor alpha)
- CREB1 (cAMP responsive element binding protein 1)
- FUS (FUS DNA/RNA binding protein)
- RELA (RELA proto-oncogene, NF-kB subunit)
- BUB1 (BUB1 mitotic checkpoint serine/threonine kinase)
- ADCY2 (adenylate cyclase 2)
- POU2F1 (POU class 2 homeobox 1)
- ARHGEF4 (Rho guanine nucleotide exchange factor 4)
- GTF2B (general transcription factor IIB)
- NDUFV1 (NADH:ubiquinone oxidoreductase core subunit V1)
- HNF1B (HNF1 homeobox B)
- OPRD1 (opioid receptor delta 1)
- CEBPA (CCAAT enhancer binding protein alpha)
- IQGAP1 (IQ motif containing GTPase activating protein 1)
- PTPN13 (protein tyrosine phosphatase non-receptor type 13)
- EGFR (epidermal growth factor receptor)
- AIP (AHR interacting HSP90 co-chaperone)
- CCND1 (cyclin D1)
- NDUFS6 (NADH:ubiquinone oxidoreductase subunit S6)
- CDK1 (cyclin dependent kinase 1)
- CTBP1 (C-terminal binding protein 1)
- CGA (glycoprotein hormones, alpha polypeptide)
- RGS18 (regulator of G protein signaling 18)
- JAK2 (Janus kinase 2)
- NHERF1 (NHERF family PDZ scaffold protein 1)
- NDUFS4 (NADH:ubiquinone oxidoreductase subunit S4)
- NDUFA1 (NADH:ubiquinone oxidoreductase subunit A1)
- KPNA2 (karyopherin subunit alpha 2)
- NDUFAF2 (NADH:ubiquinone oxidoreductase complex assembly factor 2)
- GNAI2 (G protein subunit alpha i2)
- PTPRU (protein tyrosine phosphatase receptor type U)
- STAT3 (signal transducer and activator of transcription 3)
- LHB (luteinizing hormone subunit beta)
- NR2F1 (nuclear receptor subfamily 2 group F member 1)
- CXCR2 (C-X-C motif chemokine receptor 2)
- PTPRK (protein tyrosine phosphatase receptor type K)
- GIPC1 (GIPC PDZ domain containing family member 1)
- HMGA2 (high mobility group AT-hook 2)
- ADORA2A (adenosine A2a receptor)
- TFAP2A (transcription factor AP-2 alpha)
- CAV3 (caveolin 3)
- PTGIR (prostaglandin I2 receptor)
- HNF4A (hepatocyte nuclear factor 4 alpha)
- PLAG1 (PLAG1 zinc finger)
- PIK3R1 (phosphoinositide-3-kinase regulatory subunit 1)
- NDUFS2 (NADH:ubiquinone oxidoreductase core subunit S2)
- ADRB2 (adrenoceptor beta 2)
- NDUFA11 (NADH:ubiquinone oxidoreductase subunit A11)
- NDUFS1 (NADH:ubiquinone oxidoreductase core subunit S1)
- CRHR1 (corticotropin releasing hormone receptor 1)
- JAK1 (Janus kinase 1)
- FOS (Fos proto-oncogene, AP-1 transcription factor subunit)
- CSNK2A2 (casein kinase 2 alpha 2)
- ADCY5 (adenylate cyclase 5)
- CSNK2A1 (casein kinase 2 alpha 1)
- THRA (thyroid hormone receptor alpha)
- PPP2CA (protein phosphatase 2 catalytic subunit alpha)
- APC (APC regulator of Wnt signaling pathway)
- TSHB (thyroid stimulating hormone subunit beta)
- HSP90AA1 (heat shock protein 90 alpha family class A member 1)

Set: complex i
